Signature: Breast_Ma02_29genes_IDCvDCIS_up
Species: Homo sapiens
Database: GeneSigDB
Description: Table 6. The 29 genes showing consistent up-regulation in IDC relative to DCIS shown in heatmap Fig. 4A
Tissue: Breast
Study organism: Human
Platform: Custom cDNA Array
Source paper: PMID 12714683, Table61

Genes (27):
- CCNA2 (cyclin A2)
- HJURP (Holliday junction recognition protein)
- ANLN (anillin, actin binding protein)
- LMNB2 (lamin B2)
- DTYMK (deoxythymidylate kinase)
- PLK1 (polo like kinase 1)
- MCM6 (minichromosome maintenance complex component 6)
- ESPL1 (extra spindle pole bodies like 1, separase)
- CENPA (centromere protein A)
- RRM2 (ribonucleotide reductase regulatory subunit M2)
- CDCA8 (cell division cycle associated 8)
- CDC25C (cell division cycle 25C)
- CKS2 (CDC28 protein kinase regulatory subunit 2)
- PBK (PDZ binding kinase)
- CLIC1 (CLIC family member 1)
- UBE2C (ubiquitin conjugating enzyme E2 C)
- TACC3 (transforming acidic coiled-coil containing protein 3)
- CDCA3 (cell division cycle associated 3)
- PNP (purine nucleoside phosphorylase)
- RTN4 (reticulon 4)
- TOP2A (DNA topoisomerase II alpha)
- NUSAP1 (nucleolar and spindle associated protein 1)
- CDKN3 (cyclin dependent kinase inhibitor 3)
- CENPO (centromere protein O)
- IDH2 (isocitrate dehydrogenase (NADP(+)) 2)
- CKS1B (CDC28 protein kinase regulatory subunit 1B)
- MELK (maternal embryonic leucine zipper kinase)
